epithelial cell of eye-antennal disc
Drosophila melanogaster, FlyBase phenotype annotations (phenotypic class, or the anatomical structure affected)

Any epithelial cell (FBbt:00000124) that is part of some eye-antennal disc epithelium proper (FBbt:00058158).

Identifier: FBbt:00058170
Parent terms: is a imaginal disc epithelial cell; part of eye-antennal disc epithelium proper

Genes whose perturbation gives this phenotype (1):
- ecd (ecdysoneless): ecd<l(3)23> (decreased number, somatic clone - tissue specific, third instar larval stage) PMID:33444449; ecd<Δ> (decreased number, somatic clone - tissue specific, third instar larval stage) PMID:33444449; ecd<1> (decreased number, somatic clone - tissue specific, third instar larval stage, heat sensitive) PMID:33444449
